Transcription factor: HEY2 (hes related family bHLH transcription factor with YRPW motif 2)
Species: Homo sapiens
Database: ChEA3 tissue library, lymphatic
Content: genes co-expressed with the factor in samples of this tissue

Co-expressed genes (300):
DSTN, EDIL3, CSRP1, TMEM35A, PDLIM3, PHYHIP, SMIM10, TCEAL1, CNN1, TCEAL4, NXPH3, ACTA2, RASL12, CASQ2, PPP1R14A, PDZRN4, DES, OSR2, TPM2, SBSPON, TENT5B, HAPLN2, MSRB3, SH3BGR, RERG,
DAB1, TMOD1, ATP1A2, MFAP4, DBNDD2, RAB9B, SGCA, LNP1, PLN, FXYD1, CFL2, LHFPL6, HSPB2, HSPB2-C11orf52, MYLK, HOXC10, NEXN, PNCK, PALLD, TAGLN, COPZ2, DNAJB5, RP11-481H12.1, TCEAL3, HOXC12,
LMOD1, BAG2, PRELP, MXRA8, TCEAL7, TPM1, RP11-136C24.3, EDNRA, SELENOM, KCNMB1, LGALSL, CAP2, FABP3, FILIP1L, GLT8D2, RNF180, MAOB, ANGPTL1, CRYAB, IRAG1, MXRA7, KCNS2, JPH2, PLA2G5, CCDC3,
SORBS1, ACTG2, GINM1, TMEM47, APCDD1, NRN1, MYL9, SGCB, CPE, C1QTNF2, GSTA3, RRAD, CRTAP, NDN, SFRP1, GSC, SBDS, GASK1A, RAMP2, DTNA, NECAB1, FHL2, DCAF12L2, SYNPO2, OLFML3,
SMOC2, SLC26A10P, NPTN, KLF4, CTSK, ITGA8, HSPB3, BTC, RPE65, KANK2, SGCE, PRKAA2, ECM2, ANKRD29, OXGR1, ADGRL3, BCL2L2, SELENOW, DMRT3, SPEG, SCARA3, ANO1, TGFB1I1, RIPPLY2, CCN5,
HSPB8, NPAS4, PDLIM7, PPP1R12B, DPYSL3, MUSTN1, SGCD, EFEMP2, FZD7, FMOD, LAPTM4A, IQCJ-SCHIP1, RP11-309L24.6, PDE5A, ATF3, NTRK3, RBM24, ID4, CYBRD1, MAMDC2, MYLKP1, RRAS, DOK5, OLFML1, TRPC4,
MYOCD, PDE1A, FERMT2, PALMD, SOD3, AC013461.1, ALDH1B1, C1QTNF7, RBPMS, BMERB1, ADAM33, PRKAG2, RAB23, HSPB7, CLEC3B, RPL9P31, CETN2, SCRG1, PCDHB7, CPED1, MEOX2, RSPO3, IGFBP6, GSTM5, ARL2,
PDZRN3, ANGPTL2, PWWP3B, CKMT2, TEAD3, HMGCLL1, P2RX6P, PCYOX1, GNAL, MGST3, KARS1P2, SLMAP, SNCG, C1orf54, NTN1, HRCT1, RXRG, PRRX1, AC003682.17, SMTN, PDGFC, COX7A1, PHLDB2, ENTREP1, FHL5,
OGN, AOC3, TPPP3, MANBAL, ACKR3, TGFB3, CFD, LEPROT, NBL1, CXCL2, KITLG, KCNH2, AC092718.1, PCDHB4, THBS4, SMARCD3, PALM, FAM180B, SLC25A4, AGTR1, PARM1, PLAC9, CPXM2, MAP6, TMEM74,
PCP4L1, PGM5, S100A13, TMEM100, ABCA10, FILIP1, MSTN, FAXDC2, MN1, NMNAT2, LEFTY2, HOXC9, EGR1, IL33, ARHGAP20, HNMT, PMP22, ADGRA2, PTGIS, GAS1, GARNL3, PLA2G4A, CSDC2, NFIX, PPP2CB,
ADCY5, COL16A1, KCNS3, TUBAL3, SPARCL1, ANGPTL5, AQP1, APOLD1, HMGB3P10, PLPP3, ASPN, ZIC4, TMEM252, DDR2, ADH5, RPRM, PGRMC2, MYOC, ALDH1A2, DNAJC18, HPSE2, LGALS3, PODN, CALD1, IGFBP5,
NGF, THRA, TNXB, FSTL1, OSBPL1A, RP11-399E6.2, EN1, SCUBE3, ZIC1, IL17B, AEBP1, HIGD1AP11, B4GAT1, ESD, TSPAN7, NDUFS4, BCAM, ITIH5, SCN3B, CSRP2, PLAAT1, TNNI3K, MRPL33, THBD, SCARA5
